Gene set: SIRT5
Species: Homo sapiens
Database: Harmonizome dataset Pathway Commons Protein-Protein Interactions
Description: sirtuin 5. This gene encodes a member of the sirtuin family of proteins, homologs to the yeast Sir2 protein. Members of the sirtuin family are characterized by a sirtuin core domain and grouped into four classes. The functions of human sirtuins have not yet been determined; however, yeast sirtuin proteins are known to regulate epigenetic gene silencing and suppress recombination of rDNA. Studies suggest that the human sirtuins may function as intracellular regulatory proteins with mono-ADP-ribosyltransferase activity. The protein encoded by this gene is included in class III of the sirtuin family. Alternative splicing of this gene results in multiple transcript variants. [provided by RefSeq, Jul 2010] (NCBI Entrez Gene Database, 23408)
Link: http://www.ncbi.nlm.nih.gov/gene/23408
Set type: interacting protein
Association: protein-protein associations from low-throughput or high-throughput protein-protein interaction data
Measurement: association by data aggregation

Genes (13):
APP AR FOXO3 HECW2 MYC NCOA2 NRF1 PML RB1 RELA SIRT3 TP73 UBC
